# ZFPM1 (zinc finger protein, FOG family member 1)

Organism: Homo sapiens
Source: ChEA3 tissue library, upper GI
Content: genes co-expressed with the factor in samples of this tissue

Co-expressed genes (300):
FOXQ1, RIN3, SMG9, FTH1P7, RPS26P3, CYP2C9, RP11-486M3.3, HMGB1P20, FTH1P20, YIPF7, RP11-83M16.3, ARHGAP42P4, RPS26P47, NAA16, RPL21P108, ZNF648, NAGS, CXADR, MTRNR2L13, PREP, MST1L, RP11-26H16.1, ATP6V0E2, SH3TC1, TMEM74B,
RP11-301M17.1, RNF135, PIP5K1B, RP11-211A18.2, SLC35D1, DNPEP, LGMN, SVIP, MTCO2P19, GGT7, RPL21P135, CTSH, FLG2, NOXO1, PDE4A, PDE3B, TFEB, LRRC9, RP11-731J8.1, CD74, FTLP2, ACAD10, TLCD4, IRAK4, HID1,
TMEM69, SAT1, TUT1, SSH3, TLK1, AC068657.2, UNGP1, FMO9P, ENOSF1, RP11-390K5.1, TEX35, AOAH, ALKBH8, RPL30P12, SRMS, MTCO1P28, FHDC1, HLA-DRB3, AIF1, OR7E29P, C1QA, TCP1P1, AF228730.13, RPL12P31, RP3-341D10.1,
KCNK13, MS4A6E, DCANP1, C3AR1, ODAPH, EBI3, ZNF90, MASTL, WASF2, H3-5, ACOT8, C1QC, ATP6V1G1P7, RP11-744K17.8, MS4A7, MST1P2, RP3-399J4.2, MNDA, CTB-60B18.23, RP11-147K6.1, WNT9B, HLA-DRA, C1D, HLA-DPA1, CSF1R,
ZNF321P, RPL30P7, RPL30P4, MTCO1P40, NUTM1, UBA52P8, SLC39A9, DNAJB7, CCNF, CTD-2396E7.7, CDC50B, RPL10AP2, CLCN5, LILRB5, RPS7P12, TPT1P10, EEF1GP1, AL132640.1, SCAF1, FOXP4, RP11-162A23.5, SPNS3, TRPC5, TEDDM1, RNF5P1,
COL27A1, ACY1, ZNF655, SLC18A2, SLC12A7, CYP2S1, HOOK2, NCR1, RPS27P27, BMS1P16, SLC39A5, TIPE2, STAB1, ZNF433, RP11-256K7.1, WAS, CHPT1, RP11-545E8.1, SIGLEC7, PSMD5, RP11-403P14.1, RNASE6, DYNLT2, ZDHHC5, CYP4V2,
CASP6, GATA6, SPG21, C1QB, C19orf84, HLA-DRB4, SOX5P1, CD28, TUBD1, GPBAR1, FBXL9P, POM121C, AC009091.1, MTND4P12, CDRT4, RP11-52B19.10, AFG2A, PLD4, CST3, SMPD3, RPL21P67, ARMCX7P, RPL21P1, RP11-157F20.1, DOK2,
LRRC25, NR4A1, NAGPA, ACO1, RP4-583P15.15, SLC29A2, RP11-756P10.3, IRGM, HLA-DMB, KIF12, SDHAP2, BRAT1, MAP3K8, HESX1, WFIKKN1, TTLL13, ZNF217, AC145141.1, INO80D, IGFN1, RP11-501M7.1, AC136612.1, RGS1, SLC12A9, CCKAR,
CXCL16, RP11-43D4.2, PKD1L2, MTCYBP16, CD300A, SLC38A10, CD200R1, OR7E46P, TAGAP, PHF24, QKI, IL12B, U47924.6, RMDN1, FDPSP8, SRGN, RP11-589M4.4, THOC1, RUBCNL, ACSBG2, RGR, CFAP119, ATF3, NAIP, PRL,
LRIG1, CDK5RAP2, VILL, CLASRP, PDE9A, AC016712.2, RPSAP73, CSF2RA, RP11-24H1.1, CBLC, PGAP1, PSTPIP2, ZNF12, RP11-393I2.2, SLC38A4, EDEM3, RPL31P11, SLC9A2, GPRIN3, CLEC7A, DPEP2, PTPRC, MIR1915HG, RP4-595K12.2, INSRR,
ZFYVE28, HLA-DMA, RP11-151H2.3, YDJC, REXO1, ASB11, ZNF263, PMCHL2, VPS37C, RPL21P120, KDM5C, CHIC2, MTND1P22, RPL7P50, GOLGA2P9, LILRA2, CCR2, NAT9, HOXC12, RP11-159F24.2, COQ8A, PSMD7, PRKCA, FN3K, DIDO1,
VEGFA, AC104451.2, BTLA, CTB-47B8.5, RPL21P6, ABCA7, PRSS50, CBARP, HADH, SLC38A11, ARFGEF3, CD33, JUN, TRIM50, CYB561D2, RP11-40A7.2, RPL12P41, YY1AP1, SLC68A2P, STXBP2, EPN1, RPS6P16, RP11-771F20.1, RP11-448G4.2, PNMA3
